D-263MG
Homo sapiens, Harmonizome dataset COSMIC Cell Line Gene CNV Profiles

Set type: cell line
Association: gene-cell line associations by copy number variation of gene across cell lines
Measurement: copy number variation by microarray

High copy number (27):
DRG2, GID4, ATPAF2, DRC3, MYO15A, MTRNR2L1, GRAPL, GRAP, SLC5A10, SACK1G, FAM27E5, UBBP4, FLJ36000, TVP23B, FBXW10, PRPSAP2, EPN2-AS1, EPN2-IT1, EPN2, MAPK7, B9D1, MIR1180, RNF112, MFAP4, SNORA59A,
SLC47A1, ALDH3A2

Low copy number (7):
TMPRSS11E USP32P1 ULK2 NSFP1 ARL17A LINGO2 CES1P1
